microRNA set: Trabd2b
Species: Mus musculus
Database: miEAA, miRTarBase mature

microRNAs (2):
- mmu-miR-129-5p
- mmu-miR-1903
